abnormal spleen germinal center morphology
Mus musculus, Mouse Genome Informatics, Mammalian Phenotype annotations of single-gene genotypes

any structural anomaly of the area of the spleen secondary B follicle where rapid B-cell proliferation, somatic hypermutation, and selection for antigen binding occurs

Identifier: MP:0002359
Synonyms: abnormal spleen follicle center morphology; abnormal spleen follicle centre morphology; abnormal spleen GC morphology; abnormal spleen germinal centre morphology; abnormal splenic germinal center morphology; abnormal splenic germinal centre morphology
Parent terms: is a abnormal spleen secondary B follicle morphology
Child terms with annotated genes: absent spleen germinal center (23); increased spleen germinal center number (24); decreased spleen germinal center number (26); increased spleen germinal center size (21); decreased spleen germinal center size (21)

Genes whose perturbation gives this phenotype (32):
- Cyp19a1 (cytochrome P450, family 19, subfamily a, polypeptide 1): Cyp19a1<tm1Esi>/Cyp19a1<tm1Esi> PMID:15314222
- Polb (polymerase (DNA directed), beta): Polb<tm1.1Jbsw>/Polb<tm1.1Jbsw> PMID:24388753
- C3 (complement component 3): C3<tm1Crr>/C3<tm1Crr> PMID:8752901
- B3gnt5 (UDP-GlcNAc:betaGal beta-1,3-N-acetylglucosaminyltransferase 5): B3gnt5<tm1Big>/B3gnt5<tm1Big> PMID:21087515; B3gnt5<tm2.1Big>/B3gnt5<tm2.1Big> PMID:21087515
- Nfatc2 (nuclear factor of activated T cells, cytoplasmic, calcineurin dependent 2): Nfatc2<tm1Srf>/Nfatc2<tm1Srf> PMID:9710223
- Il21 (interleukin 21): Il21<tm1Lex>/Il21<tm1Lex> PMID:18602282
- Spib (Spi-B transcription factor (Spi-1/PU.1 related)): Spib<tm1Mcs>/Spib<tm1Mcs> PMID:9384589
- Fam76b (family with sequence similarity 76, member B): Fam76b<Gt(IST14004H1)Tigm>/Fam76b<Gt(IST14004H1)Tigm> PMID:37643469
- Ltb (lymphotoxin B): Ltb<tm1Kpf>/Ltb<tm1Kpf> PMID:9256477
- Bank1 (B cell scaffold protein with ankyrin repeats 1): Bank1<tm1Kuro>/Bank1<tm1Kuro> PMID:16546095
- Mitf (melanogenesis associated transcription factor): Mitf<mi-di>/Mitf<mi-di> PMID:4092923
- Def6 (differentially expressed in FDCP 6): Def6<Gt(OST307148)Lex>/Def6<Gt(OST307148)Lex> PMID:16470246
- S1pr2 (sphingosine-1-phosphate receptor 2): S1pr2<tm1Rlp>/S1pr2<tm1Rlp> PMID:21642988
- Icosl (icos ligand): Icosl<tm1Kplm>/Icosl<tm1Kplm> PMID:12714510
- Tradd (TNFRSF1A-associated via death domain): Tradd<tm1.1Mpa>/Tradd<tm1.1Mpa> PMID:18641654
- Lax1 (lymphocyte transmembrane adaptor 1): Lax1<tm1Wz>/Lax1<tm1Wz> PMID:15843560
- Tnip1 (TNFAIP3 interacting protein 1): Tnip1<tm1.1Pcoh>/Tnip1<tm1.1Pcoh> PMID:21606507
- Pi16 (peptidase inhibitor 16): Pi16<Gt(OST292194)Lex>/Pi16<Gt(OST292194)Lex>
- Icos (inducible T cell co-stimulator): Icos<tm1Shr>/Icos<tm1Shr> PMID:11343122
- C4b (complement C4B): C4b<tm1Crr>/C4b<tm1Crr> PMID:8752901
- Ighm (immunoglobulin heavy constant mu): Ighm<tm1Che>/Ighm<tm1Che> PMID:9590224
- Cr2 (complement receptor 2): Cr2<tm1Crr>/Cr2<tm1Crr> PMID:8624815
- Trip10 (thyroid hormone receptor interactor 10): Trip10<tm1.1Geha>/Trip10<tm1.1Geha> PMID:20805498
- Abl1 (Abl proto-oncogene 1, non-receptor tyrosine kinase): Abl1<m1>/Abl1<m1> PMID:2065353
- Slc7a7 (solute carrier family 7 (cationic amino acid transporter, y+ system), member 7): Slc7a7<em1Lbu>/Slc7a7<em1Lbu> PMID:32504080
- Mefv (Mediterranean fever): Mefv<tm5.1(MEFV)Chae>/Mefv<tm5.1(MEFV)Chae> PMID:21600797
- Bcl6 (B cell leukemia/lymphoma 6): Bcl6<tm1.1Meln>/Bcl6<tm1.1Meln> PMID:23455674
- Rgs1 (regulator of G-protein signaling 1): Rgs1<tm1Jhk>/Rgs1<tm1Jhk> PMID:15199133
- Fcamr (Fc receptor, IgA, IgM, high affinity): Fcamr<tm1Shib>/Fcamr<tm1Shib> PMID:19549827
- Diaph1 (diaphanous related formin 1): Diaph1<tm1Asal>/Diaph1<tm1Asal> PMID:17699759
- Ncf2 (neutrophil cytosolic factor 2): Ncf2<tm1b(EUCOMM)Wtsi>/Ncf2<tm1b(EUCOMM)Wtsi> PMID:28471497; Ncf2<tm1b(EUCOMM)Wtsi>/Ncf2<+> PMID:28471497
- Tnfrsf1a (tumor necrosis factor receptor superfamily, member 1a): Tnfrsf1a<tm1Mak>/Tnfrsf1a<tm1Mak> PMID:18641654

Further genes annotated to more specific terms (74):
- Gabpb2 (GA repeat binding protein, beta 2)
- Cd40 (CD40 antigen)
- Fas (Fas cell surface death receptor)
- Mir155 (microRNA 155)
- Lgals9 (lectin, galactose binding, soluble 9)
- Socs1 (suppressor of cytokine signaling 1)
- Cdh17 (cadherin 17)
- Scarf1 (scavenger receptor class F, member 1)
- Cd209a (CD209a antigen)
- Traf2 (TNF receptor-associated factor 2)
- Ociad1 (OCIA domain containing 1)
- Rragc (Ras-related GTP binding C)
- Nfkb2 (nuclear factor of kappa light polypeptide gene enhancer in B cells 2, p49/p100)
- Esr1 (estrogen receptor 1 (alpha))
- Cd19 (CD19 antigen)
- Pkn1 (protein kinase N1)
- Rarres1 (retinoic acid receptor responder (tazarotene induced) 1)
- Lta (lymphotoxin A)
- St6galnac2 (ST6 (alpha-N-acetyl-neuraminyl-2,3-beta-galactosyl-1,3)-N-acetylgalactosaminide alpha-2,6-sialyltransferase 2)
- Tnfsf13 (tumor necrosis factor (ligand) superfamily, member 13)
- Dock8 (dedicator of cytokinesis 8)
- Rgs13 (regulator of G-protein signaling 13)
- Cd86 (CD86 antigen)
- Becn1 (beclin 1, autophagy related)
- Mapkapk2 (MAP kinase-activated protein kinase 2)
- Cd84 (CD84 antigen)
- Tnfrsf13b (tumor necrosis factor receptor superfamily, member 13b)
- Asl (argininosuccinate lyase)
- Cxcr5 (C-X-C motif chemokine receptor 5)
- Efhd2 (EF hand domain containing 2)
- Irf4 (interferon regulatory factor 4)
- Bcl3 (B cell leukemia/lymphoma 3)
- Tnf (tumor necrosis factor)
- Galnt1 (polypeptide N-acetylgalactosaminyltransferase 1)
- Ikzf1 (IKAROS family zinc finger 1)
- Ikzf3 (IKAROS family zinc finger 3)
- Terc (telomerase RNA component)
- Rel (Rel proto-oncogene, NFKB subunit)
- Ahr (aryl-hydrocarbon receptor)
- Tnfrsf11a (tumor necrosis factor receptor superfamily, member 11a, NFKB activator)
- Cxcl13 (C-X-C motif chemokine ligand 13)
- Pik3cd (phosphatidylinositol-4,5-bisphosphate 3-kinase catalytic subunit delta)
- Bhlhe40 (basic helix-loop-helix family, member e40)
- Cd28 (CD28 antigen)
- Tnfrsf21 (tumor necrosis factor receptor superfamily, member 21)
- H2-Ab1 (histocompatibility 2, class II antigen A, beta 1)
- Cd40lg (CD40 ligand)
- Sh2d1a (SH2 domain containing 1A)
- Tlr7 (toll-like receptor 7)
- Pou2af1 (POU domain, class 2, associating factor 1)
- Pld4 (phospholipase D family member 4)
- Mir146 (microRNA 146)
- Il2rg (interleukin 2 receptor, gamma chain)
- Vav2 (vav guanine nucleotide exchange factor 2)
- Itfg2 (integrin alpha FG-GAP repeat containing 2)
- Abcc10 (ATP-binding cassette, sub-family C member 10)
- Pgap3 (post-GPI attachment to proteins 3)
- Tcirg1 (T cell, immune regulator 1, ATPase, H+ transporting, lysosomal V0 protein A3)
- Btk (Bruton agammaglobulinemia tyrosine kinase)
- Tyrobp (TYRO protein tyrosine kinase binding protein)
- Prkcd (protein kinase C, delta)
- Nfkbia (nuclear factor of kappa light polypeptide gene enhancer in B cells inhibitor, alpha)
- Sharpin (SHANK-associated RH domain interacting protein)
- Ltbr (lymphotoxin B receptor)
- Igh (immunoglobulin heavy chain complex)
- Ncoa3 (nuclear receptor coactivator 3)
- C5ar1 (complement component 5a receptor 1)
- Cd37 (CD37 antigen)
- Ptpn22 (protein tyrosine phosphatase, non-receptor type 22 (lymphoid))
- Sema4d (sema domain, immunoglobulin domain (Ig), transmembrane domain (TM) and short cytoplasmic domain, (semaphorin) 4D)
- Mad2l1 (MAD2 mitotic arrest deficient-like 1)
- St3gal2 (ST3 beta-galactoside alpha-2,3-sialyltransferase 2)
- Lat (linker for activation of T cells)
- Mybl1 (Myb proto-oncogene like 1)
